# Neuroferritinopathy

Organism: Homo sapiens
Source: Enrichr library Rare Diseases GeneRIF ARCHS4 Predictions
Set type: genes associated with a disease
Resource: https://www.ncbi.nlm.nih.gov/gene/about-generif

Genes (200):
ABCA2 ABR AC255361.1 ACAP3 ADAM11 ADGRB2 ADGRL1 AGAP2 AGAP3 ANKRD24 APLP1 ARHGEF11 ARHGEF25 ARL8A ASPNAT ATP1A3 ATP2B2 ATP6V0C ATXN7L3 B3GAT1 BCL2L2 BRSK1 BSN BTBD2 CA11
CABP1 CADM3 CALM3 CAMK2A CAMKK2 CAMTA2 CASKIN1 CDC42BPB CEND1 CHD5 CHN1 CHRM1 CIC CLCN7 CLIP2 CLIP3 CLSTN3 CNTNAP1 CPLX1 CPLX2 CRTC1 CTIF DAGLA DGKZ DIRAS1
DLG4 DNAJB2 DNAJC5 DNM1 EPB41L1 FAIM2 FAM131B FAM163B FAM168A FBXL16 FBXO41 GABBR1 GABRD GAS7 GDI1 GIT1 GNAO1 GNB1 GPRC5B GRIN1 GRINA HCN2 HPCAL4 IDS IGSF8
IQSEC1 IQSEC2 IQSEC3 ITPK1 KCNC1 KCNC3 KCNH3 KCNJ4 KCNJ9 KCNQ2 KCNT1 KCTD2 KIAA0513 KIF1A KIF5A KIFC2 KLC2 KNDC1 LGI3 LMTK1 LMTK3 LYNX1 MAP1A MAP3K10 MAPK8IP1
MAPK8IP2 MAPK8IP3 MAPRE3 MEGF8 MINK1 MTSS2 MTURN NACC2 NCDN NCOR2 NCS1 NDRG2 NDRG4 NGEF NISCH NPTXR NRGN NRXN2 NYAP1 OLFM1 PACSIN1 PAQR6 PDZD4 PHYHIP PI4KA
PIP5K1C PKD1 PLD3 PLEKHB1 PLEKHM2 PNMA8B PPFIA3 PPP1R12C PPP1R9B PPP2R2C PPP2R5B PPP3R1 PRKAR1B PRR12 PSAP PSD RAB3A RAB6B RALGDS RAP1GAP REXO1 RIMS3 RP5-1187M17.10 RPH3A RUNDC3A
RUSC2 SBF1 SCAF1 SCAMP5 SCN1B SEMA6B SEPTIN5 SGSM2 SIN3B SIRPA SKI SLC12A5 SLC17A7 SLC22A17 SLC25A23 SLC6A17 SLC8A2 SNAP25 SNCB SNPH SPTAN1 SPTBN4 STMN3 STX1B STXBP1
SULT4A1 SYN1 SYN2 SYNGAP1 SYNGR1 SYP TAOK2 TEF THRA TLE5 TMEM151B TMEM59L TNK2 TOLLIP TOM1L2 TPPP TUBB4A UNC5A USF2 VAMP2 VSNL1 WBP2 YWHAG ZER1 ZMIZ2
